Transcription factor: BARX2 (BARX homeobox 2)
Species: Homo sapiens
Database: ChEA3 tissue library, brain
Content: genes co-expressed with the factor in samples of this tissue

Co-expressed genes (300):
LRG1, EIF3KP1, MSNP1, IL6STP1, FMO6P, S100A14, CALML5, KRT16, KRT14, ALX1, ZNF69, PKP1, TOMM20P1, GS1-594A7.5, ZNF366, ELF5, PAGE2, SYNJ2BP, NOXO1, CTCFL, FABP5P11, FAM3B, PSPN, LRRC37A7P, TRIM29,
PRR22, CALML3, C1orf116, NECTIN4, GSG1, MUC16, RP11-809N15.3, LAD1, SETX, RASSF6, NOX5, RHBDL2, ZNF814, OR2M3, RP11-365O16.5, TNFRSF9, TMPRSS11B, PRR15L, ERHP1, RP11-69L16.6, PRR4, SLC51A, CH17-262O2.2, TACSTD2, PDILT,
RP11-353N4.5, IGHVII-30-43, KCNAB3, AKR7A2P1, IQANK1, ZNF839, DZIP1L, MAP2K6, RP5-961K14.1, FFAR4, C15orf40, HSBP1, TRAPPC6A, UVSSA, PCBP2P3, KRT15, GTF2H2, VDAC1P12, PXMP4, ARSDP1, GOLGA2P2Y, HOXC12, RP11-692C23.1, NDUFAF6, LYZL6,
RPS3AP50, S100P, NUDT16L2P, HELB, TRIM73, NLRP7, EHF, EFCAB6, UPB1, ZNF286B, RP11-556O9.4, NOBOX, MYLKP1, CLDN4, TRIM38, AGXT, OR51B3P, MSH5, CHST5, RCN1P1, TM4SF1, CIROZ, OTOA, KRTAP17-1, DENND2C,
PDE6A, WDR90, PGGT1B, CCL28, MARCKSL1P2, LLGL2, HINT1P1, SACK1F, GRAMD4P3, PRSS38, RP11-16F15.2, GAPDHP38, P2RX4, HORMAD1, CA5A, AC006011.4, PDK1, UBTFL2, ELF3, MIA2, POU2F3, RP11-749H20.3, ZNF969P, GGT6, SKA1,
AC110926.4, ZNF786, GTF2IP7, RP11-77H9.1, E2F6P4, SNRPGP14, POT1, PIGR, CRLF3, NCMAP, RPL17P50, SEC11A, GAGE13, SCIN, ITK, NPM1P11, RP11-397G17.1, C2orf78, SNX29P2, RANBP10, MUC5B, SULT2A1, MOGAT3, CERS5, ANKRD30BP2,
CELP, ABCG5, CA1, TCF23, DNAH2, KRT23, SAG, SPN, HMGA1P5, RP3-378P9.2, RP11-24B13.2, KCNA7, KRT19, ARHGAP15, OLA1P3, CSF2RA, AL365202.1, HCAR1, PTPN7, PTGIR, AKR1D1, TMPRSS13, NBR2, ZNG1E, AC063976.7,
TMEM78, PTBP2, FLJ42102, HYKK, SLC26A9, ATP1A4, KCNG4, CTD-3105H18.14, BTBD19, SFTPB, RP11-113D6.3, MR1, ZNG1F, DMRT1, GOLGA6B, RP11-369K16.1, RP11-451G4.2, OR1L1, SLC35D4, OR7D2, LSM10, PRSS41, RP1-76C18.1, CTAG2, TRIM72,
MEIOC, HMGB1P39, LCTL, RAD52, TCF7L1, OR51V1, CCN5, DSG3, SWSAP1, RP3-431A14.4, GEMIN7, ADGRE2, IKZF3, TDRD12, MEFV, RP1-232L22__B.1, KLHL6, ZCWPW2, ZNF665, CFAP107, RP11-449I17.9, TRIM31, FAM76A, RP5-1057J7.1, CD180,
EPM2A, NLRP11, SUGT1P3, AC133644.3, MTPAP, ZNF123P, PLPP5, ZNG1C, VENTXP5, ACTR3C, AZGP1, RP11-68E19.1, HERC2P7, SPANXN1, PTCD3, TEX28, LRRC74B, CCR12P, HNRNPCP10, CYP4F11, CRX, RP11-360O19.5, RP11-434H6.2, SPACA9, RP11-492D6.3,
L2HGDH, NPFFR1, SMIM31, RSPH10B2, MCOLN3, GEMIN6, PADI1, ZNF554, EIF3E, ACKR2, GLP1R, PRRG4, ACSM2A, RP11-166B2.1, TASL, RP11-599B13.9, CNOT9, GDNF, OPRPN, ITGA6, APOA2, WDHD1, CDC7, FBXO48, AC111200.2,
FCN1, FAAP24, SRSF3, SCART1, BICRA, AC025335.1, RC3H1, PTX4, IGSF6, CPM, CTC-471J1.10, STAP2, CASP14, RP11-793H13.10, PGBD4, RP11-307A17.2, MORC1, NUDT19, KLRK1, NIBAN3, SHISAL2A, G6PC1, TFAP2C, AC156455.2, ZNF26
